PMC9538974-JCB 202111137 TableS3.xlsx-AD16 EX527 Down Genes GO BP-Unnamed 79
Homo sapiens, Enrichr library Rummagene signatures

Study: PMC9538974
Set type: gene sets mined from supplementary tables of open-access papers
Resource: https://rummagene.com/

Labelled down (15):
- ADGRB1 (adhesion G protein-coupled receptor B1)
- BBS4 (Bardet-Biedl syndrome 4)
- EGR3 (early growth response 3)
- HPSE (heparanase)
- LFNG (LFNG O-fucosylpeptide 3-beta-N-acetylglucosaminyltransferase)
- LIMA1 (LIM domain and actin binding 1)
- PDE3A (phosphodiesterase 3A)
- PDIA3 (protein disulfide isomerase family A member 3)
- PLA2G2A (phospholipase A2 group IIA)
- PTN (pleiotrophin)
- S1PR1 (sphingosine-1-phosphate receptor 1)
- SHOX2 (SHOX homeobox 2)
- SUCLG1 (succinate-CoA ligase GDP/ADP-forming subunit alpha)
- TOB1 (transducer of ERBB2, 1)
- UCHL1 (ubiquitin C-terminal hydrolase L1)
